Organism: Rattus norvegicus
Source: Gene Ontology annotations
Aspect: biological process
Evidence codes: ISO sequence orthology

Genes annotated directly (3):
- Klrk1 (killer cell lectin like receptor K1): involved in, ISO
- Klre1 (killer cell lectin like receptor E1): involved in, ISO
- Ccl2 (C-C motif chemokine ligand 2): involved in, ISO

GO term: negative regulation of natural killer cell chemotaxis
Any process that stops, prevents or reduces the frequency, rate or extent of natural killer cell chemotaxis.
Identifier: GO:2000502
Parent terms: is a negative regulation of lymphocyte chemotaxis; is a regulation of natural killer cell chemotaxis
Regulates: negatively regulates natural killer cell chemotaxis
